spermatogenic failure 47
Mus musculus, Rat Genome Database disease ontology annotations

A spermatogenic failure characterized by asthenoteratospermia,reduced sperm concentrations, and immotile spermatozoa with short or absent flagella as well as centriolar abnormalities that has material basis in homozygous or compound heterozygous mutation in the DZIP1 gene on chromosome 13q32.1.

Identifier: DOID:0112175
Synonyms: SPGF47
Parent terms: is a autosomal recessive disease; is a spermatogenic failure
Evidence codes: IAGP association of genotype and phenotype; ISO sequence orthology

Genes annotated directly (1):
- Dzip1 (DAZ interacting protein 1): IAGP from MouseDO; ISO from OMIM; ISO from ClinVar PMID:25741868
